# complex cortical dysplasia with other brain malformations 14B

Organism: Xenopus tropicalis
Source: Alliance of Genome Resources disease annotations
Evidence codes: IEA electronic annotation

A complex cortical dysplasia with other brain malformations that is characterized by strikingly restricted polymicrogyria limited to the cortex surrounding the Sylvian fissure and that has material basis in homozygous deletion of one 15-bp tandem repeat in a regulatory region of exon 1m of the ADGRG1 gene on chromosome 16q21.

Associated genes (1):
- adgrg1 (adhesion G protein-coupled receptor G1): implicated via orthology, IEA based on ADGRG1 (Hsa)

Identifier: DOID:0080924
Synonyms: bilateral perisylvian polymicrogyria; bilateral perisylvian polymicrogyria with autosomal recessive inheritance; BPP; BPPR; BPPX; CBPS
Parent terms: is a autosomal recessive disease; is a polymicrogyria; is a complex cortical dysplasia with other brain malformations; is a intellectual disability; is a syndrome; is a Multiple Abnormalities
